# mucopolysaccharidosis type IVB

Organism: Rattus norvegicus
Source: Alliance of Genome Resources disease annotations
Evidence codes: IEA electronic annotation

A mucopolysaccharidosis IV characterized by skeletal dysplasia, corneal clouding, and increased urinary keratan sulfate excretion that has material basis in homozygous or compound heterozygous mutation in the GLB1 gene on chromosome 3p22.3.

Associated genes (1):
- Glb1 (galactosidase, beta 1): implicated via orthology, IEA based on GLB1 (Hsa)

Identifier: DOID:0111392
Synonyms: beta-D-galactosidase deficiency; Morquio's disease Type B; Morquio disease B; Morquio disease type B; Morquio syndrome B; Morquio Syndrome, Type B
Parent terms: is a autosomal recessive disease; is a mucopolysaccharidosis IV
